Organism: Homo sapiens
Source: miEAA, miRTarBase mature

microRNAs (15):
- hsa-miR-200b-3p
- hsa-miR-200c-3p
- hsa-miR-3201
- hsa-miR-335-5p
- hsa-miR-429
- hsa-miR-4314
- hsa-miR-4502
- hsa-miR-4738-3p
- hsa-miR-4790-3p
- hsa-miR-4791
- hsa-miR-6776-5p
- hsa-miR-6796-3p
- hsa-miR-6861-5p
- hsa-miR-7151-5p
- hsa-miR-8084

microRNA set: MBD5
